Organism: Homo sapiens
Source: miEAA, NPInter mature

microRNAs (21):
hsa-miR-1323, hsa-miR-1825, hsa-miR-199a-3p, hsa-miR-199b-3p, hsa-miR-302b-3p, hsa-miR-302c-3p, hsa-miR-3133, hsa-miR-3164, hsa-miR-335-3p, hsa-miR-342-3p, hsa-miR-373-3p, hsa-miR-378c, hsa-miR-4305, hsa-miR-4315, hsa-miR-520b-3p, hsa-miR-520c-3p, hsa-miR-543, hsa-miR-548b-3p, hsa-miR-562, hsa-miR-589-3p, hsa-miR-601

microRNA set: FIGN
